Organism: Pseudomonas aeruginosa PAO1
Source: Gene Ontology annotations
Aspect: biological process
Evidence codes: IBA biological aspect of ancestor; IEA electronic annotation

Genes annotated directly (1):
- ispB (octaprenyl-diphosphate synthase): involved in, IEA; IBA

Genes annotated directly: involved in, IEA (4):
- ispA (geranyltranstransferase)
- ispG
- ispD
- dxr (1-deoxy-D-xylulose 5-phosphate reductoisomerase)

Further genes annotated to more specific terms (7):
- arnD (4-deoxy-4-formamido-L-arabinose-phosphoundecaprenol deformylase ArnD)
- ispF
- dxs (1-deoxy-D-xylulose-5-phosphate synthase)
- ispE
- lytB (4-hydroxy-3-methylbut-2-enyl diphosphate reductase)
- uppS (ditrans,polycis-undecaprenyl-diphosphate synthase)
- arnC (undecaprenyl-phosphate 4-deoxy-4-formamido-L-arabinose transferase)

GO term: isoprenoid biosynthetic process
The chemical reactions and pathways resulting in the formation of an isoprenoid compound, isoprene (2-methylbuta-1,3-diene) or compounds containing or derived from linked isoprene (3-methyl-2-butenylene) residues.
Identifier: GO:0008299
Synonyms: isoprenoid anabolism; isoprenoid biosynthesis; isoprenoid formation; isoprenoid synthesis
Parent terms: is a isoprenoid metabolic process; is a lipid biosynthetic process
Child terms with annotated genes: isopentenyl diphosphate biosynthetic process (7); polyprenol biosynthetic process (1); terpenoid biosynthetic process (8)
